Organism: Rattus norvegicus
Source: miEAA, GO Annotations indirect mature

microRNAs (1):
rno-miR-214-3p

microRNA set: fibroblast growth factor binding (GO:0017134)
